GO term: regulation of mRNA processing
Species: Aspergillus nidulans FGSC A4
Database: Gene Ontology annotations
Description: Any process that modulates the frequency, rate or extent of mRNA processing, those processes involved in the conversion of a primary mRNA transcript into a mature mRNA prior to its translation into polypeptide.
Identifier: GO:0050684
Parent terms: is a regulation of mRNA metabolic process
Regulates: regulates mRNA processing
Child terms with annotated genes: regulation of mRNA 3'-end processing (2); regulation of mRNA splicing, via spliceosome (8); negative regulation of mRNA processing (2)
Aspect: biological process
Evidence codes: IBA biological aspect of ancestor

Genes annotated directly (1):
- ANIA_07185 (protein srpkA): involved in, IBA

Further genes annotated to more specific terms (10):
- ANIA_01466 (PWWP domain protein)
- ANIA_01880 (uncharacterized protein)
- ANIA_04721 (putative RNA helicase-like splicing factor (HRH1))
- ANIA_04861 (transcription elongation factor DST1)
- ANIA_05802 (protein swoK)
- ANIA_06082 (60S ribosomal protein eL30)
- ANIA_06123 (splicing regulator NSRP1-like domain-containing protein)
- ANIA_10349 (PWI domain-containing protein)
- ANIA_10537 (putative YT521-B-like splicing factor)
- spt6 (chromatin-remodeling histone chaperone SPT6)
